PD229874
Homo sapiens, Probes & Drugs

Targets (10):
- RELA (RELA proto-oncogene, NF-kB subunit): biochemical pActivity 6.8
- NFKB1 (nuclear factor kappa B subunit 1): biochemical pActivity 6.8
- RAB9A (RAB9A, member RAS oncogene family): biochemical pActivity 6.5
- NPC1 (NPC intracellular cholesterol transporter 1): biochemical pActivity 6.4
- NFKB2 (nuclear factor kappa B subunit 2): biochemical pActivity 6.8
- MAPT (microtubule associated protein tau): biochemical pActivity 4.45
- PHKA2 (phosphorylase kinase regulatory subunit alpha 2): biochemical pActivity 4.55
- SMN1 (survival of motor neuron 1, telomeric): biochemical pActivity 5.85
- ALDH1A1 (aldehyde dehydrogenase 1 family member A1): biochemical pActivity 4.72
- RORC (RAR related orphan receptor C): biochemical pActivity 5.8
